Relations of Homo sapiens TK2 in curated interaction databases, through Pathway Commons

TK2 interacts with ANAPC15 (IntAct/BioGRID) [PMID 26496610]; CDCA8 (BioGRID) [PMID 33961781]; CTNNBIP1 (IntAct/BioGRID) [PMID 28514442, 33961781]; DDX39A (BioGRID) [PMID 32393512]; DKK1 (IntAct/BioGRID) [PMID 26186194, 28514442, 33961781]; DUXAP10 (BioGRID) [PMID 33961781]; GSTK1 (IntAct/BioGRID) [PMID 28514442, 33961781]; LIG3 (BioGRID) [PMID 33961781]; MRPL9 (IntAct/BioGRID) [PMID 26496610]; NHLRC1 (BioGRID) [PMID 33961781]; NUBP2 (BioGRID) [PMID 33961781]; RBM4 (IntAct/BioGRID) [PMID 26496610].